microRNA set: negative regulation of attachment of mitotic spindle microtubules to kinetochore (GO:1902424)
Species: Rattus norvegicus
Database: miEAA, GO Annotations indirect mature

microRNAs (6):
rno-miR-9a-5p, rno-miR-34a-5p, rno-miR-93-5p, rno-miR-138-5p, rno-miR-200a-3p, rno-miR-140-5p
